Organism: Homo sapiens
Source: Gene Ontology annotations
Aspect: biological process
Evidence codes: IEA electronic annotation

Genes annotated directly (1):
- FOCAD (focadhesin): involved in, IEA

Further genes annotated to more specific terms (34):
TENT2, ELOC, DND1, MAEL, LINC00115, CUL4A, RIPK1, TRUB1, BMP4, ZFP36, FMR1, OIP5-AS1, CUL4B, DDB1, ZSWIM8, LIN28B, FXR1, TGFB1, LIN28A, ELAVL1, PUM1, PUM2, LINC-ROR, HNF1A, DCAF12,
STAT3, ZC3H10, HOXB-AS3, IL6, RBX1, TIAL1, ELOB, BCDIN3D, DGCR8

GO term: regulation of post-transcriptional gene silencing
Any process that modulates the frequency, rate or extent of the inactivation of gene expression by a posttranscriptional mechanism.
Identifier: GO:0060147
Synonyms: regulation of posttranscriptional gene silencing
Parent terms: is a regulation of gene expression
Regulates: regulates post-transcriptional gene silencing
Child terms with annotated genes: positive regulation of post-transcriptional gene silencing (11); negative regulation of post-transcriptional gene silencing (18); regulation of post-transcriptional gene silencing by regulatory ncRNA (34)
